Organism: Homo sapiens
Source: miEAA, KEGG mature (part 2 of 2)

microRNAs, continued:
hsa-miR-599, hsa-miR-3157-5p, hsa-miR-584-5p, hsa-miR-5591-3p, hsa-miR-8071, hsa-miR-8052, hsa-miR-4487, hsa-miR-6765-5p, hsa-miR-505-5p, hsa-miR-3672, hsa-miR-552-3p, hsa-miR-875-3p, hsa-miR-1224-3p, hsa-miR-6514-3p, hsa-miR-6808-3p, hsa-miR-4473, hsa-miR-410-3p, hsa-miR-4433a-5p, hsa-miR-8077, hsa-miR-34a-5p, hsa-miR-651-3p, hsa-miR-510-5p, hsa-let-7b-3p, hsa-miR-6833-5p, hsa-miR-29a-3p,
hsa-miR-181a-5p, hsa-miR-33b-5p, hsa-miR-6755-5p, hsa-miR-6887-3p, hsa-miR-6762-3p, hsa-miR-1184, hsa-miR-6865-3p, hsa-miR-3658, hsa-miR-544b, hsa-miR-5190, hsa-miR-4791, hsa-miR-6874-5p, hsa-miR-6788-5p, hsa-miR-3679-5p, hsa-miR-520d-3p, hsa-miR-302a-3p, hsa-miR-3127-3p, hsa-miR-92a-2-5p, hsa-miR-4704-5p, hsa-miR-4268, hsa-miR-548g-3p, hsa-miR-5008-5p, hsa-miR-4505, hsa-miR-4804-3p, hsa-miR-302b-3p,
hsa-miR-548z, hsa-miR-4768-5p, hsa-miR-4728-5p, hsa-miR-181d-5p, hsa-miR-4741, hsa-miR-639, hsa-miR-548at-5p, hsa-miR-3688-5p, hsa-miR-6796-5p, hsa-miR-4693-3p, hsa-miR-23b-3p, hsa-miR-4428, hsa-miR-589-3p, hsa-miR-3128, hsa-miR-519d-3p, hsa-miR-4526, hsa-miR-3191-3p, hsa-miR-580-3p, hsa-miR-4318, hsa-miR-6074, hsa-miR-6821-5p, hsa-miR-520f-3p, hsa-miR-4447, hsa-miR-17-5p, hsa-miR-5090,
hsa-miR-8089, hsa-miR-1279, hsa-miR-574-3p, hsa-miR-3169, hsa-miR-6857-3p, hsa-miR-3185, hsa-miR-181b-3p, hsa-miR-211-3p, hsa-miR-5581-3p, hsa-miR-3194-5p, hsa-miR-5000-3p, hsa-miR-142-3p, hsa-miR-4701-3p, hsa-miR-4486, hsa-miR-520e-3p, hsa-miR-6780a-3p, hsa-miR-449a, hsa-miR-4733-5p, hsa-miR-1910-5p, hsa-miR-4323, hsa-miR-198, hsa-miR-6504-5p, hsa-miR-943, hsa-miR-214-3p, hsa-miR-6846-3p,
hsa-miR-5011-5p, hsa-miR-3197, hsa-miR-548an, hsa-miR-6778-5p, hsa-miR-323b-5p, hsa-miR-3065-5p, hsa-miR-6795-3p, hsa-miR-3646, hsa-miR-19a-3p, hsa-miR-933, hsa-miR-98-5p, hsa-miR-4516, hsa-miR-10a-3p, hsa-miR-4640-3p, hsa-miR-6818-5p, hsa-miR-4665-5p, hsa-miR-4290, hsa-miR-4524a-3p, hsa-miR-3660, hsa-miR-512-5p, hsa-miR-2116-3p, hsa-miR-22-5p, hsa-miR-5047, hsa-miR-550a-3-5p, hsa-miR-6771-3p,
hsa-miR-663a, hsa-miR-10a-5p, hsa-miR-3924, hsa-miR-6884-5p, hsa-miR-301b-5p, hsa-miR-423-5p, hsa-miR-635, hsa-miR-500b-3p, hsa-miR-569, hsa-miR-4275, hsa-miR-18a-3p, hsa-miR-219a-5p, hsa-miR-4786-3p, hsa-miR-2052, hsa-miR-6866-3p, hsa-miR-1538, hsa-miR-6829-5p, hsa-miR-1265, hsa-miR-6865-5p, hsa-miR-367-5p, hsa-miR-4722-5p, hsa-miR-542-5p, hsa-miR-6860, hsa-miR-4513, hsa-miR-6828-3p,
hsa-miR-381-3p, hsa-miR-513c-3p, hsa-miR-6503-3p, hsa-miR-1207-5p, hsa-miR-3183, hsa-miR-1285-3p, hsa-miR-4299, hsa-miR-7151-3p, hsa-miR-6070, hsa-let-7e-5p, hsa-miR-6766-5p, hsa-miR-877-3p, hsa-miR-24-2-5p, hsa-miR-4667-3p, hsa-miR-4469, hsa-miR-1277-5p, hsa-miR-4443, hsa-miR-626, hsa-miR-642b-5p, hsa-miR-1-3p, hsa-miR-889-3p, hsa-miR-6858-5p, hsa-miR-374c-3p, hsa-miR-192-5p, hsa-miR-6794-3p,
hsa-miR-1908-5p, hsa-miR-200c-3p, hsa-miR-767-3p, hsa-miR-6844, hsa-miR-1253, hsa-miR-628-3p, hsa-miR-450a-1-3p, hsa-miR-3910, hsa-miR-4645-5p, hsa-miR-3667-3p, hsa-miR-5572, hsa-miR-384, hsa-miR-4787-5p, hsa-miR-1181, hsa-miR-302f, hsa-miR-4452, hsa-miR-660-3p, hsa-miR-6857-5p, hsa-miR-548ba, hsa-miR-5094, hsa-miR-412-3p, hsa-miR-3649, hsa-miR-7151-5p, hsa-miR-675-5p, hsa-miR-6747-5p,
hsa-miR-8085, hsa-miR-877-5p, hsa-miR-6895-3p, hsa-miR-548aq-5p, hsa-miR-559, hsa-miR-4726-3p, hsa-miR-7157-5p, hsa-miR-4755-5p, hsa-miR-151a-5p, hsa-miR-4283, hsa-miR-24-3p, hsa-miR-5582-3p, hsa-miR-223-5p, hsa-miR-548au-5p, hsa-miR-200c-5p, hsa-miR-548av-5p, hsa-miR-4300, hsa-let-7d-5p, hsa-miR-4441, hsa-miR-153-3p, hsa-miR-3689b-3p, hsa-miR-219b-5p, hsa-miR-30d-5p, hsa-miR-922, hsa-miR-5586-5p,
hsa-miR-3158-5p, hsa-miR-4306, hsa-miR-574-5p, hsa-miR-4772-3p, hsa-miR-3187-5p, hsa-miR-4761-5p, hsa-miR-4645-3p, hsa-miR-5692b, hsa-miR-7113-5p, hsa-miR-6729-3p, hsa-miR-6818-3p, hsa-miR-6870-3p, hsa-miR-1304-3p, hsa-miR-3689a-3p, hsa-miR-196b-3p, hsa-miR-2909, hsa-miR-6835-3p, hsa-miR-520b-3p, hsa-miR-18b-5p, hsa-miR-4721, hsa-miR-5690, hsa-miR-940, hsa-miR-449b-3p, hsa-miR-1236-3p, hsa-miR-3680-3p,
hsa-miR-29b-3p, hsa-miR-6833-3p, hsa-miR-3925-3p, hsa-miR-6815-5p, hsa-miR-1262, hsa-miR-5692a, hsa-miR-7109-5p, hsa-miR-6890-3p, hsa-miR-1343-5p, hsa-miR-627-3p, hsa-miR-5693, hsa-miR-892c-3p, hsa-miR-1261, hsa-miR-155-3p, hsa-miR-4795-3p, hsa-miR-548s, hsa-miR-4289, hsa-miR-6717-5p, hsa-miR-4764-5p, hsa-miR-4291, hsa-miR-449b-5p, hsa-miR-6089, hsa-miR-7974, hsa-miR-383-3p, hsa-miR-5006-5p,
hsa-miR-4307, hsa-miR-4692, hsa-miR-548v, hsa-miR-6812-5p, hsa-let-7f-2-3p, hsa-miR-6773-3p, hsa-miR-4263, hsa-miR-302c-3p, hsa-miR-503-5p, hsa-miR-4732-5p, hsa-miR-191-5p, hsa-miR-4670-3p, hsa-miR-1972, hsa-miR-4732-3p, hsa-miR-1249-5p, hsa-miR-320c, hsa-miR-5585-5p, hsa-miR-3663-5p, hsa-miR-6782-3p, hsa-miR-425-3p, hsa-miR-3202, hsa-miR-4748, hsa-miR-888-3p, hsa-miR-486-3p, hsa-miR-548az-5p,
hsa-miR-340-5p, hsa-miR-490-5p, hsa-miR-5688, hsa-miR-6739-3p, hsa-miR-320b, hsa-miR-4325, hsa-miR-548bb-5p, hsa-miR-4427, hsa-miR-4457, hsa-miR-3974, hsa-miR-106a-5p, hsa-miR-1911-3p, hsa-miR-4786-5p, hsa-miR-502-5p, hsa-miR-4735-3p, hsa-miR-342-3p, hsa-miR-3163, hsa-miR-6883-5p, hsa-miR-25-3p, hsa-miR-203a-3p, hsa-miR-658, hsa-miR-9-5p, hsa-miR-4755-3p, hsa-miR-1260a, hsa-miR-185-3p,
hsa-miR-4302, hsa-miR-329-3p, hsa-miR-6827-5p, hsa-miR-4784, hsa-miR-6732-5p, hsa-miR-632, hsa-miR-5088-3p, hsa-miR-6085, hsa-miR-203a-5p, hsa-miR-6888-3p, hsa-miR-6836-3p, hsa-miR-6826-3p, hsa-miR-6761-5p, hsa-miR-3609, hsa-miR-3196, hsa-miR-520c-3p, hsa-miR-3605-5p, hsa-miR-373-3p, hsa-miR-6853-3p, hsa-miR-199b-5p, hsa-miR-6864-3p, hsa-miR-484, hsa-miR-1-5p, hsa-miR-376a-3p, hsa-miR-4762-5p,
hsa-miR-3650, hsa-miR-429, hsa-miR-1976, hsa-miR-520a-5p, hsa-miR-103a-2-5p, hsa-miR-7114-5p, hsa-miR-6793-3p, hsa-miR-199a-5p, hsa-miR-4771, hsa-miR-506-5p, hsa-miR-1537-5p, hsa-miR-548y, hsa-miR-4750-3p, hsa-miR-6789-3p, hsa-miR-302e, hsa-miR-548as-3p, hsa-miR-8080, hsa-miR-4673, hsa-miR-6849-3p, hsa-miR-765, hsa-miR-3936, hsa-miR-3122, hsa-miR-2467-3p, hsa-miR-3139, hsa-miR-4999-5p,
hsa-miR-6851-5p, hsa-miR-4738-3p, hsa-miR-4701-5p, hsa-miR-3606-3p, hsa-miR-548aq-3p, hsa-miR-1295b-3p, hsa-miR-3152-5p, hsa-miR-6859-5p, hsa-miR-550b-2-5p, hsa-miR-6756-3p, hsa-miR-224-3p, hsa-miR-301a-5p, hsa-miR-1226-3p, hsa-miR-6887-5p, hsa-miR-8053, hsa-miR-520d-5p, hsa-miR-629-3p, hsa-miR-3135b, hsa-miR-6832-5p, hsa-miR-4424, hsa-miR-644a, hsa-miR-887-5p, hsa-miR-874-3p, hsa-miR-6731-5p, hsa-miR-450b-3p,
hsa-miR-106b-3p, hsa-miR-4752, hsa-miR-4328, hsa-miR-1229-3p, hsa-miR-126-5p, hsa-miR-6875-3p, hsa-miR-323a-3p, hsa-miR-6749-3p, hsa-miR-4315, hsa-miR-6077, hsa-miR-6759-3p, hsa-miR-32-5p, hsa-miR-190b-5p, hsa-miR-6779-5p, hsa-miR-148a-5p, hsa-miR-496, hsa-miR-4465, hsa-miR-518c-5p, hsa-miR-8079, hsa-miR-363-3p, hsa-miR-8058, hsa-miR-210-3p, hsa-miR-4255, hsa-miR-4675, hsa-miR-515-3p,
hsa-miR-30a-3p, hsa-miR-326, hsa-miR-7154-3p, hsa-miR-548w, hsa-miR-152-3p, hsa-miR-4670-5p, hsa-miR-140-3p, hsa-miR-4317, hsa-miR-7977, hsa-miR-2117, hsa-miR-5196-3p, hsa-miR-4264, hsa-miR-4257, hsa-miR-125a-5p, hsa-miR-597-3p, hsa-miR-5089-5p, hsa-miR-190a-5p, hsa-miR-501-5p, hsa-miR-655-5p, hsa-miR-548b-5p, hsa-miR-4312, hsa-miR-6738-3p, hsa-miR-1255a, hsa-miR-526b-3p, hsa-let-7a-3p,
hsa-miR-374b-5p, hsa-miR-7111-5p, hsa-miR-3129-3p, hsa-miR-7-5p, hsa-miR-200b-5p, hsa-miR-4688, hsa-miR-6841-5p, hsa-miR-6880-3p, hsa-miR-4802-3p, hsa-miR-507, hsa-miR-452-5p, hsa-miR-149-3p, hsa-miR-29c-3p, hsa-miR-3184-3p, hsa-miR-29b-2-5p, hsa-miR-6743-5p, hsa-miR-129-2-3p, hsa-miR-4773, hsa-miR-15b-3p, hsa-miR-7515, hsa-miR-6821-3p, hsa-miR-1909-3p, hsa-miR-3144-5p, hsa-miR-5197-5p, hsa-miR-338-3p,
hsa-miR-28-5p, hsa-miR-5008-3p, hsa-miR-6831-5p, hsa-miR-132-3p, hsa-miR-372-5p, hsa-miR-6876-3p, hsa-miR-3614-5p, hsa-miR-7158-3p, hsa-miR-4745-3p, hsa-miR-6805-5p, hsa-miR-4681, hsa-miR-153-5p, hsa-miR-139-5p, hsa-miR-4517, hsa-miR-548x-3p, hsa-miR-302a-5p, hsa-miR-221-5p, hsa-miR-548ad-5p, hsa-miR-4685-5p, hsa-miR-7-1-3p, hsa-miR-548j-5p, hsa-miR-1252-3p, hsa-miR-6505-5p, hsa-miR-1910-3p, hsa-miR-581,
hsa-miR-378e, hsa-miR-6133, hsa-miR-585-3p, hsa-miR-378f, hsa-miR-6512-5p, hsa-miR-4253, hsa-miR-4286, hsa-miR-5699-5p, hsa-miR-6507-5p, hsa-miR-548n, hsa-miR-150-5p, hsa-miR-5695, hsa-miR-4680-3p, hsa-miR-5681b, hsa-miR-4280, hsa-miR-6738-5p, hsa-miR-6855-3p, hsa-miR-4795-5p, hsa-miR-5682, hsa-miR-6855-5p, hsa-miR-6509-5p, hsa-miR-6734-5p, hsa-miR-6801-3p, hsa-miR-6867-5p, hsa-miR-105-5p,
hsa-miR-6847-3p, hsa-miR-5589-5p, hsa-miR-1286, hsa-miR-545-3p, hsa-miR-548d-5p, hsa-miR-6748-3p, hsa-miR-8075, hsa-miR-126-3p, hsa-miR-4789-3p, hsa-miR-224-5p, hsa-miR-7703, hsa-miR-6876-5p, hsa-miR-670-3p, hsa-miR-3201, hsa-miR-3180-3p, hsa-miR-136-5p, hsa-miR-4655-5p, hsa-miR-1307-3p, hsa-miR-199a-3p, hsa-miR-4638-5p, hsa-miR-654-3p, hsa-miR-6842-5p, hsa-miR-487a-3p, hsa-miR-486-5p, hsa-miR-1180-3p,
hsa-miR-499a-3p, hsa-miR-657, hsa-miR-575, hsa-miR-27a-5p, hsa-miR-331-3p, hsa-miR-1288-5p, hsa-miR-100-5p, hsa-miR-302d-3p, hsa-miR-550a-5p, hsa-miR-5685, hsa-miR-891a-3p, hsa-miR-4720-3p, hsa-miR-4691-3p, hsa-miR-196a-3p, hsa-miR-6817-5p, hsa-miR-30b-5p, hsa-miR-216b-3p, hsa-miR-6086, hsa-miR-4753-5p, hsa-miR-4689, hsa-miR-1178-3p, hsa-miR-1292-5p, hsa-miR-3189-5p, hsa-miR-2682-5p, hsa-miR-3912-5p,
hsa-miR-548ab, hsa-miR-548q, hsa-miR-6727-3p, hsa-miR-378d, hsa-miR-4527, hsa-miR-6124, hsa-miR-3615, hsa-miR-5680, hsa-miR-3941, hsa-miR-668-5p, hsa-miR-3911, hsa-miR-151a-3p, hsa-miR-513a-5p, hsa-miR-3937, hsa-miR-1277-3p, hsa-miR-4662a-3p, hsa-miR-5191, hsa-miR-548ay-5p, hsa-miR-6807-5p, hsa-miR-676-5p, hsa-miR-1296-3p, hsa-miR-6840-5p, hsa-miR-6866-5p, hsa-miR-181a-2-3p, hsa-miR-505-3p,
hsa-miR-548am-5p, hsa-miR-6875-5p, hsa-miR-625-5p, hsa-miR-6720-3p, hsa-miR-3134, hsa-miR-3616-3p, hsa-miR-5189-5p, hsa-miR-5787, hsa-miR-6753-3p, hsa-miR-4481, hsa-miR-769-3p, hsa-miR-3975, hsa-miR-4498, hsa-miR-3927-5p, hsa-miR-766-3p, hsa-miR-489-3p, hsa-miR-4664-5p, hsa-miR-6815-3p, hsa-miR-1281, hsa-miR-548ax, hsa-miR-6850-5p, hsa-miR-4671-3p, hsa-miR-4658, hsa-miR-4653-5p, hsa-miR-383-5p,
hsa-miR-4288, hsa-miR-664a-3p, hsa-miR-124-5p, hsa-miR-202-3p, hsa-miR-5698, hsa-miR-591, hsa-miR-6856-5p, hsa-miR-3665, hsa-miR-5571-3p, hsa-miR-95-3p, hsa-miR-5001-5p, hsa-miR-1271-3p, hsa-miR-4652-5p, hsa-miR-6819-5p, hsa-miR-5009-5p, hsa-miR-495-3p, hsa-miR-3617-5p, hsa-miR-1275, hsa-miR-362-5p, hsa-miR-6834-5p, hsa-miR-601, hsa-miR-3142, hsa-miR-570-5p, hsa-miR-550a-3p, hsa-miR-1299,
hsa-miR-5000-5p, hsa-miR-592, hsa-miR-585-5p, hsa-miR-1225-3p, hsa-miR-4790-5p, hsa-miR-6812-3p, hsa-miR-3145-5p, hsa-miR-6884-3p, hsa-miR-892c-5p, hsa-miR-137-3p, hsa-miR-4297, hsa-miR-3118, hsa-miR-4633-3p, hsa-miR-216b-5p, hsa-miR-1264, hsa-miR-4261, hsa-miR-135a-5p, hsa-miR-138-5p, hsa-miR-6760-5p, hsa-miR-27a-3p, hsa-miR-642a-5p, hsa-miR-6775-5p, hsa-miR-3148, hsa-miR-6504-3p, hsa-miR-4790-3p,
hsa-miR-1913, hsa-miR-3153, hsa-miR-4650-3p, hsa-miR-4281, hsa-miR-6783-3p, hsa-miR-4478, hsa-miR-550b-3p, hsa-miR-148b-3p, hsa-miR-4499, hsa-miR-346, hsa-miR-432-3p, hsa-miR-4433b-5p, hsa-miR-762, hsa-miR-7106-5p, hsa-miR-665, hsa-miR-182-5p, hsa-miR-4277, hsa-miR-455-5p, hsa-miR-4535, hsa-miR-885-5p, hsa-miR-339-3p, hsa-miR-6778-3p, hsa-miR-4768-3p, hsa-miR-6816-5p, hsa-miR-6511a-5p,
hsa-miR-618, hsa-miR-4706, hsa-miR-4646-5p, hsa-miR-483-3p, hsa-miR-4763-3p, hsa-miR-577, hsa-miR-4524a-5p, hsa-miR-182-3p, hsa-miR-6790-5p, hsa-miR-1470, hsa-miR-4648, hsa-miR-6861-5p, hsa-miR-6894-5p, hsa-miR-4496, hsa-miR-1914-3p, hsa-miR-3680-5p, hsa-miR-935, hsa-miR-422a, hsa-miR-6746-5p, hsa-miR-516b-5p, hsa-miR-8060, hsa-miR-6845-3p, hsa-miR-3622b-5p, hsa-miR-3188, hsa-miR-598-5p,
hsa-miR-6861-3p, hsa-miR-331-5p, hsa-miR-33b-3p, hsa-miR-4514, hsa-miR-4651, hsa-miR-6774-5p, hsa-miR-204-3p, hsa-miR-6512-3p, hsa-miR-208a-3p, hsa-miR-6793-5p, hsa-miR-7158-5p, hsa-miR-4471, hsa-miR-1304-5p, hsa-miR-7155-5p, hsa-miR-2276-3p, hsa-miR-298, hsa-miR-548a-5p, hsa-miR-6829-3p, hsa-miR-4742-3p, hsa-miR-7160-5p, hsa-miR-6854-5p, hsa-miR-129-1-3p, hsa-miR-500a-3p, hsa-miR-610, hsa-miR-4271,
hsa-miR-3916, hsa-miR-3125, hsa-miR-194-5p, hsa-miR-5590-5p, hsa-miR-4494, hsa-miR-27b-3p, hsa-miR-335-5p, hsa-miR-202-5p, hsa-miR-190a-3p, hsa-miR-146a-5p, hsa-miR-4667-5p, hsa-miR-4725-5p, hsa-miR-30c-5p, hsa-miR-7704, hsa-miR-6763-5p, hsa-miR-668-3p, hsa-miR-6790-3p, hsa-miR-5696, hsa-miR-767-5p, hsa-let-7b-5p, hsa-miR-661, hsa-miR-125b-5p, hsa-miR-367-3p, hsa-miR-5586-3p, hsa-miR-5580-3p,
hsa-miR-4426, hsa-miR-3133, hsa-miR-3161, hsa-miR-1291, hsa-miR-6832-3p, hsa-miR-20a-5p, hsa-miR-8082, hsa-miR-379-5p, hsa-miR-4677-5p, hsa-miR-5001-3p, hsa-miR-6752-5p, hsa-miR-6768-5p, hsa-miR-8054, hsa-miR-4456, hsa-miR-4760-3p, hsa-miR-7973, hsa-miR-2467-5p, hsa-miR-6509-3p, hsa-miR-4719, hsa-miR-548aj-3p, hsa-miR-5692c, hsa-miR-494-3p, hsa-miR-4267, hsa-miR-3138, hsa-miR-193b-5p,
hsa-miR-3170, hsa-miR-4769-3p, hsa-miR-744-3p, hsa-miR-4634, hsa-miR-7159-3p, hsa-miR-582-5p, hsa-miR-532-3p, hsa-miR-186-3p, hsa-miR-515-5p, hsa-miR-4534, hsa-miR-4439, hsa-miR-4640-5p, hsa-miR-4483, hsa-miR-595, hsa-miR-551b-5p, hsa-miR-30d-3p, hsa-miR-6880-5p, hsa-miR-650, hsa-miR-125b-2-3p, hsa-miR-4789-5p, hsa-miR-30a-5p, hsa-miR-7150, hsa-miR-4728-3p, hsa-miR-6732-3p, hsa-miR-7856-5p,
hsa-miR-548i, hsa-miR-4796-3p, hsa-miR-9500, hsa-miR-4531, hsa-miR-4736, hsa-miR-4735-5p, hsa-miR-6787-5p, hsa-miR-511-3p, hsa-miR-3666, hsa-miR-6748-5p, hsa-miR-7161-5p, hsa-miR-377-5p, hsa-miR-4446-5p, hsa-miR-939-5p, hsa-miR-154-3p, hsa-miR-7154-5p, hsa-miR-509-3-5p, hsa-let-7f-5p, hsa-miR-21-5p, hsa-miR-4326, hsa-miR-4256

microRNA set: HIF-1 signaling pathway
